microRNA set: CDR1as
Species: Homo sapiens
Database: miEAA, NPInter mature

microRNAs (5):
hsa-miR-135a-5p hsa-miR-671-3p hsa-miR-7-1-3p hsa-miR-7-5p hsa-miR-876-5p
